Organism: Homo sapiens
Source: DSigDB
Evidence: text mining of abstracts

Genes named with it (179):
- IGFBP1: PMID 22720172, 22285436, 21674569, 19686749, 21052928
- HTR3A: PMID 23626481, 22506481, 23791919, 24690630, 22548713, 23399761
- GRIK1: PMID 22796081, 20384769, 22516108, 22392917, 21713663, 20130184
- NDOR1: PMID 22993850, 22662211, 20223283, 22626644, 25004390, 20661539
- GABRA2: PMID 23480690, 20888367, 21683760, 24948817, 19536785, 22506031
- JUP: PMID 22418267, 20400565, 20192834, 23347699, 24040807, 21177998
- ISYNA1: PMID 20544989, 24453319, 21674569, 22506031, 20633542, 20938650
- CSF2: PMID 23447601, 20716970, 20416339, 21209187, 23370056, 19853007
- F9 (coagulation factor IX): PMID 20529116, 23305950, 24916589, 22162781, 21945604, 21658301
- NES: PMID 20417185, 20479529, 23279829, 22423570, 22754531, 20383808
- GABRR2: PMID 21554320, 21428815, 24935901, 21982372, 19536785, 19536785
- IL6: PMID 24155320, 21046567, 23290932, 24006675, 24098073, 24098073
- GAD1: PMID 20658694, 20098617, 24029464, 22103299, 23126365, 23565079
- MAOB: PMID 24737931, 19902350, 23569990, 24973918, 21073405, 22503968
- CENPV: PMID 20437526, 21820173, 23595547, 22390944, 20206233
- SLC6A3: PMID 20382738, 21428818, 21613582, 23385381, 21148088, 21952258
- CYREN: PMID 23772210, 23921125, 24492919, 22710004, 20624961, 23522493
- NR5A1: PMID 21994261, 21994261, 21482824, 21482824, 24813890
- AGRP: PMID 19913090, 23293630, 23640796, 23189047, 21169216, 24155320
- APP: PMID 22373961, 22527793, 24368087, 19664757, 22511962, 23859550
- OXTR: PMID 20399835, 20399835, 23136757, 24056025, 19589347, 21519396
- ADRA1A: PMID 20711348, 19818751, 20100621, 19620619, 20191118, 20032968
- RPS19: PMID 22681774, 20584103, 23544432, 22832350, 24162656, 22506031
- ELSPBP1: PMID 24790209, 20529129, 24412234, 22590629, 23938762
- CSPG4: PMID 20484634, 23942322, 21352226, 24664200, 20506409, 20018210
- SLC1A3: PMID 22339645, 21235809, 20505950, 21525297, 22342378, 21384157
- CALCA: PMID 20058222, 23428122, 20188000, 20826794, 20346991
- GJD2: PMID 21218452, 21218452, 23821205, 21638336, 21638336, 20833151
- ERBB4: PMID 20393464, 22549119, 21832192, 21106764, 20080551, 23408472
- KIAA0319: PMID 22371698, 21325536, 24929424, 21723936, 22986828, 23823986
- INS: PMID 24427154, 24012548, 20804585, 19996098, 21623680, 23091343
- LDHA: PMID 21667265, 22076575, 23969196, 22071908, 21188517, 23899495
- GRIA1: PMID 23643858, 20040367, 21878564, 20451588, 19819303, 24462620
- CD52: PMID 23157627, 23591691, 21684321, 24690630, 24006675, 20938650
- GRM5: PMID 23121276, 23862615, 23862615, 19776732, 23392677, 23564259
- HTR2C: PMID 20974231, 23895555, 20837058, 24935789, 23626526
- SLC12A5: PMID 20219572, 21496475, 22082832, 20843408, 22065950, 21775701
- VIP: PMID 20300645, 22878719, 21871462, 20211970, 22648536, 24671999
- SLC12A2: PMID 22131900, 23754981, 23144843, 22385968, 20608900, 22728089
- SLC1A2: PMID 22339645, 23969196, 21054262, 24239130, 21176403, 22245561
- UGCG: PMID 23398473, 20498232, 24843012, 21940173, 22579572, 23803324
- SLC6A11: PMID 22158513, 21847373, 20423300, 21410779, 23381899, 23090943
- DIAPH3: PMID 22567927, 22371698, 21641907, 21031557, 21519383, 21037797
- ALDH1B1 (aldehyde dehydrogenase 1 family member B1): PMID 21712190, 20973619, 20026072, 23891816, 23891816
- GRIN2B (glutamate ionotropic receptor NMDA type subunit 2B): PMID 22276158, 22993850, 22662211, 22120148, 23376488, 21907763
- P2RY2: PMID 21482824, 24409095, 21749913, 23637193, 23637193, 21519396
- TRAPPC9: PMID 22204481, 22226357, 24715673, 22294934, 21035473, 23963779
- CD55: PMID 20464508, 21325508, 20938761, 22521581, 19924828, 19892435
- MZB1: PMID 22648536, 20422475, 20487238, 22128821, 19686749
- GFAP: PMID 21290407, 23633386, 23633386, 23193101, 23359488, 20422045
- GGH: PMID 21181128, 21777303, 24350046, 18504425, 23735822
- GCG: PMID 20413510, 24427154, 20304763, 23266825, 22954255, 23073565
- IL10: PMID 24482680, 24482680, 22071908, 24342267, 23735822
- GPHN: PMID 21994384, 23982982, 23205938, 20718854, 22325090, 24552784
- VIM: PMID 24073754, 22423570, 20383808, 22806932, 23272063
- SLC22A3: PMID 21705075, 20479529, 22364277, 23279829, 23124318
- NONO (non-POU domain containing octamer binding): PMID 24348342, 20509826, 22677810, 19914254, 21626776, 20357113
- MSN: PMID 23616545, 22428025, 23986243, 24018951, 20206233
- CXCL12: PMID 21955359, 23843532, 23843532, 19755127, 19755127, 24808825
- TNF: PMID 20057128, 21377524, 21672630, 23194644, 21287352, 24798682
- PLA2G7: PMID 21962057, 20442623, 20347957, 21035473, 19829293, 24395782
- PRRT2: PMID 24717352, 20306295, 24162656, 21688266, 20071540, 21215272
- CA3: PMID 24573293, 20023655, 19603521, 22065950, 24366131, 21082021
- NACC1: PMID 20374421, 23424217, 22591328, 23494229, 23494229
- TSPAN1: PMID 19826891, 20161990, 20492358, 20492358, 22558137, 23486948
- MINDY3: PMID 24187533, 25050173, 23392354, 24412803, 24412803
- KAR: PMID 21129167, 20720128, 21713664, 23538266, 20089907, 21713662
- DDR2: PMID 23157628, 20716970, 21430645, 22578469, 22578469, 22578469
- CYSLTR2: PMID 22660477, 24086161, 22675301, 23602984, 22563490, 24808825
- ADCY8: PMID 21805621, 24622471, 20655487, 23570239, 19944748, 20335821
- DLX1: PMID 24344303, 21139075, 22841514, 21723936, 23823986
- BEST1: PMID 22107761, 20588257, 24973918, 21949779, 24321245
- ABAT: PMID 22056424, 20878340, 21935729, 23122787, 23548898, 20122158
- ENDOU (endonuclease, poly(U) specific): PMID 21935946, 21162123, 22678720, 20227680, 23032875
- CFB: PMID 21774324, 24477607, 24285203, 24225456, 24874557, 24074460
- GRM7: PMID 21177998, 23180303, 22564442, 22987212, 22392917
- GRM2: PMID 21669981, 24315976, 23633386, 23643858, 20096092, 23452205
- DCX: PMID 21962057, 23157231, 23157231, 21076869, 20227680, 21207138
- NR3C1 (nuclear receptor subfamily 3 group C member 1): PMID 24462725, 24304818, 23276637, 21775596, 20720126, 23563581
- AKR1B1: PMID 21332246, 21412226, 21412226, 22421101, 21232206
- SLC7A1: PMID 21111516, 24564105, 22232912, 24814258, 20661539, 24591740
- SPARC: PMID 22427928, 24068817, 21674569, 21430162, 24098073
- SLC18A2: PMID 22993444, 21229320, 23365218, 23034651, 20614802, 24018103
- SLC25A20: PMID 22451202, 24056266, 20435940, 22418059, 21799926, 22024464
- CCK: PMID 20555030, 22512307, 20542094, 20534847, 20703055, 20720128
- LPL: PMID 20393458, 21232043, 21994376, 20926585, 20889653
- GCH1: PMID 22567927, 21704676, 22552113, 20167263, 19902350, 20170631
- PITX2: PMID 23392116, 23392116, 20392952, 20392952, 21315849, 20921395
- CYGB (cytoglobin): PMID 22893613, 24244519, 24066056, 21907090, 20508276, 22293985
- NPY: PMID 20445054, 22930272, 23346045, 22290688, 21459365, 22190627
- ACKR5: PMID 21868333, 21868333, 21377524, 21377524, 23637822, 24342267
- GRM3: PMID 21423487, 23452205, 21110815, 21644997, 22243365, 24038377
- OPRD1: PMID 20176630, 24033469, 24033469, 22305145, 19933756, 21224009
- PPT1: PMID 23428122, 19786036, 19825396, 21811438, 22632469, 23296794
- CDT1: PMID 22455873, 22455873, 21689185, 23133688, 21075140, 21075140
- STXBP1: PMID 20698783, 20383808, 20412634, 23124318, 20486784, 20486784
- CALB1: PMID 20938761, 22521581, 22750325, 24138151, 20554881, 20040367
- SGSM3: PMID 22808522, 20600441, 21253520, 23441898, 23028831
- KCNJ3: PMID 21430282, 23966981, 23676307, 22841570, 24755074, 22305610
- SLC17A8: PMID 20081852, 20081852, 23633129, 20540992, 21530552, 22323713
- GAD2: PMID 20332333, 19949321, 20058222, 24029464, 24062698, 22108820
- NKX2-1: PMID 21325508, 21139075, 23642365, 23351095, 22986828, 21074610
- VTRNA1-1: PMID 21645527, 20179142, 23623790, 20211611, 20713704, 23856068
- LEO1: PMID 23156177, 20924418, 24068821, 21510217, 23200041, 24702462
- HTR1B (5-hydroxytryptamine receptor 1B): PMID 23118018, 23486958, 24075973, 24657773, 23626526
- GCK: PMID 19967419, 22218089, 23179864, 20696761, 20696761, 21232206
- ADCY2: PMID 22289910, 22130445, 20524107, 21131947, 24623775, 20392300
- BORA: PMID 19949321, 20074216, 24534111, 24099265, 22522288, 20560996
- SNAP25: PMID 21410779, 21955024, 24598811, 20348336, 20348336, 20384779
- RHO: PMID 24477607, 23583111, 22890705, 24809168, 23843429, 21539002
- ALDH5A1: PMID 23742746, 20363598, 23825041, 23853515, 20060383, 20973619
- SLC6A13: PMID 21917889, 20423300, 22053950, 21807068, 22071246, 22405821
- ATP8A2: PMID 19823779, 22669630, 24456563, 24500447, 19892031, 22876250
- LEPR: PMID 24612072, 25057200, 24198376, 24204898, 24204898, 24813890
- SLC43A2: PMID 20394832, 23506866, 21947250, 22279011, 22801976, 20128809
- AURKB: PMID 22641784, 24723313, 20529116, 20175221, 23077067, 22544747
- PRDX2: PMID 20159020, 19996098, 19883739, 22128345, 22390944, 20071540
- BHLHE22: PMID 18801833, 20508498, 20450160, 20179014, 20525684, 21073549
- NEUROD1: PMID 23225629, 20083184, 19767311, 20450160, 20007704, 20179014
- GHSR: PMID 22968812, 24790191, 24790191, 21777303, 21777303
- LEP: PMID 23101631, 22334723, 24612072, 22058035, 25057200, 20703055
- ASCL1: PMID 24682237, 21139075, 24144723, 19767311, 23823986
- SST: PMID 24062698, 21232602, 22009354, 23333673, 22878719, 24321530
- PLXNA3 (plexin A3): PMID 21795619, 23957253, 24719627, 22944065, 22789031, 23292856
- MTR: PMID 22419673, 22160261, 20218806, 21635939, 20940040, 24090474
- PVALB: PMID 20927409, 24256726, 24769433, 22159125, 21376086, 22355184
- GRIN2A: PMID 22276158, 22993850, 22662211, 20148871, 21871936, 23892010
- HTR4: PMID 20506474, 23032407, 20226766, 20226766, 23486958, 23486958
- SLC25A21: PMID 23577102, 24960300, 22937649, 24869798, 19649694
- RYR1: PMID 20832432, 20147559, 22761940, 22484014, 19819309
- EXOSC3: PMID 23359672, 20437526, 23122882, 20417185, 24597723, 22678720
- GRM1 (glutamate metabotropic receptor 1): PMID 20655482, 22681774, 22579657, 20107064, 23563580, 21617890
- ACP2: PMID 23351736, 19962942, 22310180, 20071540, 20837058, 21690191
- LGALS14: PMID 20888367, 23140995, 21983990, 23287319, 24213971, 22253714
- EGF: PMID 24500447, 23437767, 23056257, 23562833, 22513418, 23408472
- SLC17A6: PMID 23100428, 24968779, 22043278, 20722723, 21415847, 20519538
- CASP3: PMID 20227680, 20422475, 24916589, 24366640, 24366640, 21621551
- SLC17A7: PMID 23193101, 20401750, 20632124, 20519538, 20574763, 25004390
- BDNF-AS: PMID 21823426, 21730187, 22649248, 24968785, 24968785, 24462725
- SYP: PMID 20191118, 22890079, 22134882, 23554535, 22842523, 24068816
- SHBG: PMID 23017406, 22794926, 24960300, 22327707, 22937649, 24869798
- LIF (LIF interleukin 6 family cytokine): PMID 20660275, 22427040, 21617890, 21617890, 22001764, 20858229
- TACR2: PMID 20066485, 24434772, 23908607, 21753741, 23945778, 21229320
- SLC18A1: PMID 22993444, 21229320, 21886563, 23365218, 23365218, 23034651
- KRT10: PMID 19939957, 22539847, 24780768, 20580636, 22433179, 23478133
- NSG1: PMID 22368777, 24412234, 23946395, 24695701, 22806932, 22020180
- POMC: PMID 20060104, 21236282, 23071333, 24224844, 22593735, 22373942
- SH2D3C: PMID 21704676, 22325090, 23296794, 22134882, 20632124, 23821205
- TXN: PMID 23325491, 21982794, 23974706, 22082834, 23676307, 24317434
- SLC32A1: PMID 20643756, 23919636, 19882419, 21190592, 20678549, 23224682
- H3C14: PMID 22521581, 22134882, 19560474, 21693186, 23671163, 23671163
- REG3A: PMID 23101631, 20410480, 21395009, 22173874, 22211865, 20193696
- ARSD: PMID 22546616, 23707581, 21766041, 20001973, 22472469, 22543975
- AGT: PMID 23305950, 23260431, 22971929, 24401989, 21253520, 21945604
- NRG1: PMID 20393464, 20393464, 22549119, 21832192, 20074216, 20074216
- NGF: PMID 22649248, 19953344, 22648510, 22849569, 22937133, 20212045
- CDKN2A: PMID 21486774, 24597723, 22678720, 21281607, 22020180
- SLC6A1: PMID 22173867, 22460712, 21382352, 22393743, 20655483, 20036623
- TRH: PMID 21916253, 21697524, 24860449, 22953541, 22378876, 20589909
- CNR1: PMID 24790188, 19452308, 22416230, 24899717, 20542094, 22368777
- PRL: PMID 21070868, 22539736, 21552201, 19853007, 22654849
- CYP2C8: PMID 23478133, 22218089, 24066056, 22654849, 21907090
- ACHE: PMID 19861171, 21075126, 21942843, 24620961, 24100926, 22713409
- TAC3: PMID 23550014, 20237240, 23550013, 23550013, 23550013, 23011064
- MAPK10: PMID 20219637, 20219637, 19694794, 22516108, 22516108
- SSTR4: PMID 23966303, 23966303, 20134357, 20052292, 21110815, 25009497
- PC: PMID 22472605, 20303774, 23966981, 22088480, 22067134, 22244844
- KISS1: PMID 19880809, 20211970, 20456601, 20456608, 22177387, 20471241
- NLGN2: PMID 24842555, 23457547, 23663753, 21507951, 21073549, 24047952
- HTT: PMID 24121117, 23781201, 22288826, 20360611, 20639122, 20072118
- BRD2: PMID 20600290, 21656274, 21887291, 19686749, 23011064
- SLC1A1 (solute carrier family 1 member 1): PMID 19338018, 19338018, 21688266, 21593199, 21620945, 21111819
- KRIT1: PMID 21423409, 24600347, 20529116, 24074460, 20212045
- ATP1B1 (ATPase Na+/K+ transporting subunit beta 1): PMID 20174841, 24387009, 21486400, 21798237, 21188517, 21188517
- TAOK1: PMID 22544747, 22849569, 24482680, 23877628, 21892747
- HTR2A: PMID 20508993, 23591691, 21907090, 20614802, 23626526, 23337348
- WDTC1: PMID 23637193, 20217497, 20097752, 21188517, 20695849, 19781810
- ARTN: PMID 24875535, 20506409, 23673555, 24281261, 22302815, 22128821
- PDSS1: PMID 20188124, 24172856, 23642365, 23351095, 23351095, 21745336

Compound: 4-aminobutyric acid
